Cldn25
Mus musculus, miEAA, miRTarBase mature

microRNAs (2):
mmu-miR-340-5p, mmu-miR-324-3p
